GO Biological Process Annotations 2015
Organism: Homo sapiens
Source: Harmonizome

regulation of ovarian follicle development: GNRH1, UMODL1, ZP3
  Any process that modulates the frequency, rate or extent of ovarian follicle development. (Gene Ontology, GO_2000354)
regulation of citrulline biosynthetic process: ATP2B4
  Any process that modulates the frequency, rate or extent of citrulline biosynthetic process. (Gene Ontology, GO_1903248)
regulation of chromatin disassembly: MAP1S, PADI2
  Any process that modulates the frequency, rate or extent of chromatin disassembly. Chromatin disassembly is the controlled breakdown of chromatin from a higher order structure into its simpler subcomponents, DNA, histones, and other proteins. (Gene Ontology, GO_0010848)
actin filament reorganization: ARAP1, DMTN, GSN, WHAMM
  A process that is carried out at the cellular level which results in dynamic structural changes to the arrangement of actin filaments. (Gene Ontology, GO_0090527)
positive regulation of cell maturation: AURKA, BCL2, NGF, RET, SIRT2
  Any process that activates or increases the frequency, rate or extent of cell maturation. (Gene Ontology, GO_1903431)
histone h2a k63-linked ubiquitination: RNF168, RNF8
  A histone ubiquitination process in which a polymer of ubiquitin, formed by linkages between lysine residues at position 63 of the ubiquitin monomers, is added to a lysine residue in histone H2A or the variant H2AX. (Gene Ontology, GO_0070535)
negative regulation of atp metabolic process: DNAJC15, FLCN, MLXIPL, PID1, PPIF, SNCA
  Any process that stops, prevents or reduces the frequency, rate or extent of ATP metabolic process. (Gene Ontology, GO_1903579)
regulation of testosterone biosynthetic process: AKR1C3, WNT4
  Any process that modulates the frequency, rate or extent of testosterone biosynthetic process. (Gene Ontology, GO_2000224)
regulation of cytokine activity: GREM2, IL10, NOG, NRP1
  Any process that modulates the rate, frequency or extent of the activity of a molecule that controls the survival, growth, differentiation and effector function of tissues and cells. (Gene Ontology, GO_0060300)
negative regulation of calcium ion binding: PLN, SLN
  Any process that stops, prevents or reduces the frequency, rate or extent of calcium ion binding. (Gene Ontology, GO_1901877)
histone h3-y41 phosphorylation: JAK2
  The modification of histone H3 by the addition of a phosphate group to a tyrosine residue at position 41 of the histone. (Gene Ontology, GO_0035409)
l-asparagine metabolic process: ASNS
  The chemical reactions and pathways involving L-asparagine, (2S)-2-amino-3-carbamoylpropanoic acid. (Gene Ontology, GO_0070982)
cadmium ion homeostasis: MT3, SLC11A1
  Any process involved in the maintenance of an internal steady state of cadmium ions within an organism or cell. (Gene Ontology, GO_0055073)
negative regulation of monocyte chemotaxis: GREM1, SLIT2
  Any process that decreases the frequency, rate, or extent of monocyte chemotaxis. (Gene Ontology, GO_0090027)
forebrain radial glial cell differentiation: GLI3, HES1, HES5, LEF1, LRP6
  The process in which neuroepithelial cells of the neural tube give rise to radial glial cells, specialized bipotential progenitors cells of the forebrain. Differentiation includes the processes involved in commitment of a cell to a specific fate. (Gene Ontology, GO_0021861)
negative regulation of cholesterol import: APOA2, APOC3
  Any process that decreases the rate, frequency or extent of cholesterol import. Cholesterol import is the directed movement of cholesterol into a cell or organelle. (Gene Ontology, GO_0060621)
methylation-dependent chromatin silencing: DNMT3A, DNMT3B, HELLS, MBD3, SIRT1, SMARCA4
  Repression of transcription by methylation of DNA, leading to the formation of heterochromatin. (Gene Ontology, GO_0006346)
negative regulation of t cell migration: APOD
  Any process that stops, prevents or reduces the frequency, rate or extent of T cell migration. (Gene Ontology, GO_2000405)
venous blood vessel development: ACVR2B, ACVRL1, BMPR2, FOXF1
  The progression of the venous blood vessel over time from its initial formation to the mature structure. Venous blood vessels carry blood back to the heart after the capillary bed. (Gene Ontology, GO_0060841)
lysosomal lumen acidification: CLN3, CLN5, CLN6, PPT1
  Any process that reduces the pH of the lysosomal lumen, measured by the concentration of the hydrogen ion. (Gene Ontology, GO_0007042)
negative regulation of dopamine metabolic process: COMT, SNCA
  Any process that stops, prevents, or reduces the frequency, rate or extent of the chemical reactions and pathways involving dopamine. (Gene Ontology, GO_0045963)
positive regulation of hexokinase activity: BAD, DUSP12, GCKR, PFKFB1, PFKFB2
  Any process that activates or increases the frequency, rate or extent of hexokinase activity. (Gene Ontology, GO_1903301)
trna pseudouridine synthesis: PUS1, PUS3
  The intramolecular conversion of uridine to pseudouridine in a tRNA molecule. (Gene Ontology, GO_0031119)
regulation of protein localization to synapse: STX7
  Any process that modulates the frequency, rate or extent of protein localization to synapse. (Gene Ontology, GO_1902473)
regulation of actin phosphorylation: TWF1
  Any process that modulates the frequency, rate or extent of the transfer of one or more phosphate groups to an actin molecule. (Gene Ontology, GO_0043538)
positive regulation of translational termination: EIF5A, EIF5A2, EIF5AL1
  Any process that activates or increases the frequency, rate or extent of translational termination. (Gene Ontology, GO_0045905)
mitochondrial mrna surveillance: SUPV3L1
  The set of processes involved in identifying and degrading messenger RNA (mRNA) within the mitochondrion. (Gene Ontology, GO_0035946)
adult somatic muscle development: IFRD1
  The process whose specific outcome is the progression of the adult somatic muscle over time, from its formation to the mature structure. (Gene Ontology, GO_0007527)
calcium activated phospholipid scrambling: ANO3, ANO4, ANO6, ANO7, ANO9
  The movement of a population of phospholipid molecules from one leaflet of the plasma membrane bilayer to the opposite leaflet as a result of a calcium stimulus. (Gene Ontology, GO_0061588)
long-chain fatty-acyl-coa catabolic process: ACOT7
  The chemical reactions and pathways resulting in the breakdown of long-chain fatty-acyl-CoAs, any derivative of coenzyme A in which the sulfhydryl group is in a thioester linkage with a medium-chain fatty-acyl group. A long-chain fatty acid is a fatty acid with a chain length between C13 and C22. (Gene Ontology, GO_0036116)
